Organism: Homo sapiens
Source: Harmonizome dataset CCLE Cell Line Gene Mutation Profiles
Set type: cell line
Association: gene-cell line associations by mutation of gene in cell line
Measurement: gene mutation by hybrid capture sequencing

Genes (96):
MAP3K14, GRIA3, DGKB, CCNA1, TP53, PGGT1B, GUCY2C, EPO, MAPK14, TIMP3, KAT6B, NAV3, AFF3, TPM3, NEK3, ALPK2, MAPKAPK5, STAG3, FLI1, TLE1, ILK, PLEKHA5, RECQL4, RASA1, NTRK2,
ATR, VEGFC, ADGRG4, CACNB2, NIPBL, MYLK, TP73, NCOA3, PRKACB, TRIM42, MYO3B, TLN1, MAGEB16, DST, DACH1, FN1, AURKC, DYRK1A, NFIA, MLLT6, CEP43, TEC, LATS2, STAT5A, PIK3C2A,
TRPS1, PGR, WNK4, TMEM123, HNF1A, PKHD1, NCAM1, NR1H3, MYD88, CAMK2A, CDK13, ETV1, STK31, SOST, EPHA6, HIF1A, TTN, NPR1, MYLK3, CHRNA5, FANCG, RPS6KA5, ALPK1, CLTCL1, PRKDC,
MAP3K1, GOLGA5, MGA, HSP90B1, FOXP1, NR1H2, ITPR2, FIP1L1, EDN1, TP63, NUMA1, CARD10, ADAM28, GRK1, SMO, NIN, TCF12, MAML3, PAX3, MAP2K1, TLK1

Set: RERFLCKJ
A immortal human cell line cell that has the characteristics: Japanese lung adenocarcinoma, highly metastatic in SCID mice. Also refer to RCB0444 RCRF-LC-AI. Cell growth is slow. (Cell Line Ontology, CLO_0050047)
